Organism: Mus musculus
Source: Rat Genome Database disease ontology annotations
Evidence codes: IDA direct assay; IMP mutant phenotype; ISO sequence orthology

Genes annotated directly (41):
- Ager (advanced glycosylation end product-specific receptor): ISO PMID:23844137
- Sptlc1 (serine palmitoyltransferase, long chain base subunit 1): ISO from ClinVar PMID:11242114
- Nos3 (nitric oxide synthase 3, endothelial cell): IMP PMID:21321533; ISO PMID:21321533
- Myocd (myocardin): ameliorates, IMP PMID:25868147
- Fmnl2 (formin-like 2): ISO from ClinVar PMID:25741868
- Vwf (Von Willebrand factor): ISO PMID:32602008
- Il6 (interleukin 6): ISO PMID:16648144
- Ctsk (cathepsin K): ISO PMID:18635848
- Bcl2 (B cell leukemia/lymphoma 2): treatment, ISO PMID:25316629
- Timp1 (tissue inhibitor of metalloproteinase 1): ISO PMID:17569872
- Eng (endoglin): ISO PMID:19299629
- Timp2 (tissue inhibitor of metalloproteinase 2): ISO PMID:17569872
- Mir143 (microRNA 143): ISO PMID:30201338; ISO PMID:32602008
- Tnf (tumor necrosis factor): treatment, ISO PMID:24628611
- Plau (plasminogen activator, urokinase): IDA PMID:21786025
- Mmp9 (matrix metallopeptidase 9): ISO PMID:17122420; ISO PMID:17569872; ISO PMID:23844137; 2 more | susceptibility, ISO PMID:16961137 | treatment, ISO PMID:21937941
- Ccl2 (C-C motif chemokine ligand 2): ISO PMID:19164781; ISO PMID:25316629
- Eln (elastin): ISO PMID:15218274
- Ncf1 (neutrophil cytosolic factor 1): ISO from CTD PMID:19381132
- Col22a1 (collagen, type XXII, alpha 1): susceptibility, ISO PMID:30541770
- Mmp2 (matrix metallopeptidase 2): ISO PMID:17569872; ISO PMID:9724118 | susceptibility, ISO PMID:16961137
- Cst3 (cystatin C): ISO PMID:18635848
- Mir145a (microRNA 145a): ISO PMID:30201338
- Kmt2d (lysine (K)-specific methyltransferase 2D): susceptibility, ISO PMID:30121816
- Pkd1 (polycystin 1, transient receptor potential channel interacting): susceptibility, ISO PMID:12842373
- Aoc3 (amine oxidase, copper containing 3): ISO PMID:18312104
- Vcan (versican): ISO PMID:16917090
- Nos1 (nitric oxide synthase 1, neuronal): IMP PMID:21321533
- Tbc1d2 (TBC1 domain family, member 2): ISO from ClinVar PMID:25741868
- Edn1 (endothelin 1): ISO PMID:32602008
- Ace (angiotensin I converting enzyme): ISO from GAD PMID:15118671
- Ctsb (cathepsin B): ISO PMID:18635848
- Col1a2 (collagen, type I, alpha 2): ISO PMID:14739420
- Klf5 (Kruppel-like transcription factor 5): ISO PMID:30201338
- Mmp14 (matrix metallopeptidase 14 (membrane-inserted)): ISO PMID:9724118
- ZNF782: ISO from ClinVar PMID:25741868
- Ccn1 (cellular communication network factor 1): disease progression, ISO PMID:33885814
- Sox17 (SRY (sex determining region Y)-box 17): ISO PMID:25596186 | susceptibility, ISO PMID:18997786; ISO PMID:20364137; ISO PMID:22961961; 2 more
- Ctss (cathepsin S): ISO PMID:18635848
- Pkd2 (polycystin 2, transient receptor potential cation channel): susceptibility, ISO PMID:12842373
- Vegfa (vascular endothelial growth factor A): ISO PMID:32602008

Shown not to apply (2):
- Sox17 : no association, ISO PMID:31250579
- Mmp12 (matrix metallopeptidase 12): no association, ISO PMID:11546917

Further genes annotated to more specific terms (1):
Thsd1

Disease: intracranial aneurysm
Abnormal outpouching in the wall of intracranial blood vessels. Most common are the saccular (berry) aneurysms located at branch points in CIRCLE OF WILLIS at the base of the brain. Vessel rupture results in SUBARACHNOID HEMORRHAGE or INTRACRANIAL HEMORRHAGES. Giant aneurysms (>2.5 cm in diameter) may compress adjacent structures, including the OCULOMOTOR NERVE. (From Adams et al., Principles of Neurology, 6th ed, p841)
Identifier: DOID:10941
Synonyms: Anterior Cerebral Artery Aneurysm; Anterior Communicating Artery Aneurysm; Basilar Artery Aneurysm; basilar artery aneurysms; Berry Aneurysm; Berry Aneurysms
Parent terms: is a intracranial arterial disease; is a cerebral arterial disease; is a Aneurysm
Child terms with annotated genes: intracranial berry aneurysm (1)
